# ZBED1 (zinc finger BED-type containing 1)

Organism: Homo sapiens
Source: ChEA3 tissue library, pancreas
Content: genes co-expressed with the factor in samples of this tissue

Co-expressed genes (300):
DAPK3, ABL1, ZER1, FURIN, ZNF358, ZNF687, CHPF2, ARL8A, ADD1, FBXW4, MAN2B1, IRF2BP1, SCARF2, CAMSAP3, FOXP4, MIDN, PATZ1, PHC2, UBXN6, TESK1, RBM15B, PHETA1, ZNF710, CCAR2, DAB2IP,
RP5-1187M17.10, CD276, IP6K1, ZNF629, VPS18, SH3GL1, ZBTB47, ZDHHC1, R3HDM4, ROR2, MAPKAPK2, NCK2, RAB11FIP5, ZFTA, ZFAND3, ERF, CACFD1, STRN4, MMP15, TLE5, ZNF219, SSBP3, PBXIP1, GPRC5C, DGCR2,
RUSC2, MFHAS1, RAB11FIP3, KRABD3, KIF26B, ZNF48, SMG5, RAPGEF1, ZNF853, LRIG1, ZFP36L2, TMEM127, LRP3, SPHK1, C1orf198, ZNF777, RAB43, TADA2B, WNK2, KIAA0930, EVC2, GNA11, VGLL4, DHX30, MARK4,
SGSH, MXD4, GUCD1, BRD1, SMG6, ARHGEF40, PTK7, SPINT1, DNAJC5, DENND2B, SELENON, ATXN7L3, FOSL2, EVC, KLHL25, CTIF, CORO7, TBC1D9B, ARHGEF11, VPS51, CDC42EP1, NOTCH3, CIC, VPS37C, LOXL1,
MRTFA, PPP6R2, GLIS2, CASTOR2, AKAP8L, KLF13, NAA60, LDB1, PLD3, DCHS1, RNF220, USP19, AP3D1, MBD3, HNF4A, MGAT1, STARD10, RHOB, LRIG3, CASKIN2, SH3PXD2B, PPP2R1A, PLEKHM2, RAB11FIP4, CTDP1,
RNF40, GTPBP1, RP11-872D17.8, KDM4B, RRBP1, FBLN2, TLE1, CNPPD1, GTF2F1, EFEMP2, H1-10, BCR, ZNF703, NATD1, MVB12B, SNX33, ULK1, FBXL7, FBLIM1, HNF1A, CRY2, BRD3, AXIN1, ZBTB7B, COL4A2,
COL6A2, AHDC1, TMEM200C, VPS39, TGFBRAP1, USP22, RANBP3, JUND, ZNF513, KDM5C, SCAP, CASTOR3P, BCL7A, RERE, FZR1, PODN, AP5B1, ZNF768, MEF2D, FGFR4, CGN, ZNF282, ZBTB42, DUSP8, SUN2,
PGAP6, VAV2, AEBP1, PCDHB5, REPIN1, SIRPA, MLLT1, WDR81, KDM6B, ZNF316, MGRN1, SPATA2L, ACTR1B, TPRN, ENTREP2, TOM1, C1QTNF5, SPSB1, MEGF8, ZNF503, ARF1, SHC2, MID1IP1, NUCB1, ZNF213,
MEX3D, NCKAP5L, C1R, TMEM132A, CSNK1G2, LZTS1, HEPH, CENPB, PPP1R26, GATA6, ZBTB22, KALRN, SLC22A23, SACK1G, SEMA6A, TP53INP1, TAFA5, FUT5, ATG4D, SARM1, SGTA, TBC1D16, BAP1, SETD1A, OLFML3,
ARHGEF18, PDZRN3, KIFC3, UPF1, CCDC8, ECE1, EXOC7, FBRS, VIL1, CX3CL1, BCAR1, CNOT12, SLC2A8, ACVR1B, SFRP4, AKAP8, CSNK1E, ZNF496, IGSF8, TBC1D10B, SERPINF1, EFCC1, IRF2BPL, XKR8, IFNLR1,
EBF4, TBX2, SMO, TLNRD1, CRTC2, WIZ, CARD10, TECPR2, STX3, HS6ST1, CRACD, SEMA4C, CDC42BPG, TFEB, ZNF205, AKAP17A, HNRNPA0, INAVA, EMID1, SORBS3, VASN, LLGL1, PYGO2, RAF1, RP11-40A7.2,
PCDHGA11, BAHD1, SLC38A10, FNDC1, MARK2, USP20, WASF3, WWP2, FGFR1, ATXN1L, CRTC3, ATF4, CHMP1A, ALPK3, CTSB, SOX4, BCAM, PIK3R2, CLEC14A, A2M, DNAJB2, ZNF618, PACS1, GRAMD1A, PIP5K1C
